Set: Impaired Olfaction MP:0008544
Species: Mus musculus
Database: Enrichr library MGI Mammalian Phenotype Level 4 2024
Set type: genes associated with a phenotype
Resource: http://www.informatics.jax.org/

Genes (26):
- Adcy3 (adenylate cyclase 3)
- Adh7 (alcohol dehydrogenase 7 (class IV), mu or sigma polypeptide)
- Apoe (apolipoprotein E)
- Arb2a (ARB2 cotranscriptional regulator A)
- Atp6v0a4 (ATPase, H+ transporting, lysosomal V0 subunit A4)
- Bbs1 (Bardet-Biedl syndrome 1)
- Carns1 (carnosine synthase 1)
- Cetn2 (centrin 2)
- Chd7 (chromodomain helicase DNA binding protein 7)
- CHRFAM7A
- Csf1r (colony stimulating factor 1 receptor)
- Gfy (golgi-associated olfactory signaling regulator)
- Gjb4 (gap junction protein, beta 4)
- H2bc11 (H2B clustered histone 11)
- Magel2 (MAGE family member L2)
- Nlgn3 (neuroligin 3)
- Npc1 (NPC intracellular cholesterol transporter 1)
- Olfm1 (olfactomedin 1)
- Prune2 (prune homolog 2)
- Pten (phosphatase and tensin homolog)
- Ptprs (protein tyrosine phosphatase receptor type S)
- Slc18a2 (solute carrier family 18 (vesicular monoamine), member 2)
- Slc24a4 (solute carrier family 24 (sodium/potassium/calcium exchanger), member 4)
- TAAR4P
- Tert (telomerase reverse transcriptase)
- Ttc8 (tetratricopeptide repeat domain 8)
